Organism: Homo sapiens
Source: miEAA, GO Annotations indirect mature

microRNAs (16):
hsa-miR-4320, hsa-miR-6089, hsa-miR-4668-5p, hsa-miR-4279, hsa-miR-4284, hsa-miR-6865-3p, hsa-miR-5004-3p, hsa-miR-3121-5p, hsa-miR-6866-5p, hsa-miR-3613-3p, hsa-miR-514a-5p, hsa-miR-433-5p, hsa-miR-2116-3p, hsa-miR-24-3p, hsa-miR-629-3p, hsa-miR-7977

microRNA set: GARP complex binding (GO:0062069)
